microRNA set: negative regulation of multicellular organism growth (GO:0040015)
Species: Rattus norvegicus
Database: miEAA, GO Annotations indirect mature

microRNAs (1):
- rno-miR-30e-5p
